Organism: Macaca mulatta
Source: Gene Ontology annotations
Aspect: molecular function
Evidence codes: IBA biological aspect of ancestor; IEA electronic annotation

Genes annotated directly (1):
- FTCD: enables, IEA; IBA

GO term: formimidoyltetrahydrofolate cyclodeaminase activity
Catalysis of the reaction: 5-formimidoyltetrahydrofolate + 2 H+ = 5,10-methenyltetrahydrofolate + NH4.
Identifier: GO:0030412
Parent terms: is a ammonia-lyase activity
